Pathway: Lactose Synthesis
Species: Homo sapiens
Database: SMPDB, Enrichment Map gene sets
Identifier: SMP0000444

Genes (10):
B4GALT1, CANT1, CMPK1, G6PC1, GALT, LALBA, NME2, SLC2A1, SLC35A2, UGP2
